ACALABRUTINIB
Homo sapiens, DGIdb

Targets (16):
- BTK (Bruton tyrosine kinase): inhibitor; ChEMBL, GuideToPharmacology, TTD
- CYP3A4 (cytochrome P450 family 3 subfamily A member 4): PharmGKB
- FYN (FYN proto-oncogene, Src family tyrosine kinase): inhibitor; GuideToPharmacology
- ERBB2 (erb-b2 receptor tyrosine kinase 2): inhibitor; GuideToPharmacology
- BMX (BMX non-receptor tyrosine kinase): inhibitor; GuideToPharmacology
- TP53 (tumor protein p53): JAX-CKB
- JAK3 (Janus kinase 3): inhibitor; GuideToPharmacology
- TXK (TXK tyrosine kinase): inhibitor; GuideToPharmacology
- BLK (BLK proto-oncogene, Src family tyrosine kinase): inhibitor; GuideToPharmacology
- LCK (LCK proto-oncogene, Src family tyrosine kinase): inhibitor; GuideToPharmacology
- EGFR (epidermal growth factor receptor): inhibitor; GuideToPharmacology
- ERBB4 (erb-b2 receptor tyrosine kinase 4): inhibitor; GuideToPharmacology
- ITK (IL2 inducible T cell kinase): inhibitor; GuideToPharmacology
- TEC (tec protein tyrosine kinase): inhibitor; GuideToPharmacology
- LYN (LYN proto-oncogene, Src family tyrosine kinase): inhibitor; GuideToPharmacology
- SRC (SRC proto-oncogene, non-receptor tyrosine kinase): inhibitor; GuideToPharmacology
